Organism: Bos taurus
Source: Gene Ontology annotations
Aspect: biological process
Evidence codes: IBA biological aspect of ancestor; IEA electronic annotation; ISS sequence or structural similarity

Genes annotated directly (3):
- ABCG2 (ATP binding cassette subfamily G member 2): involved in, ISS
- SLC27A1 (solute carrier family 27 member 1): involved in, IEA
- SLC5A6 (solute carrier family 5 member 6): involved in, IBA; IEA

GO term: biotin transport
The directed movement of biotin into, out of or within a cell, or between cells, by means of some agent such as a transporter or pore. Biotin is cis-tetrahydro-2-oxothieno(3,4-d)imidazoline-4-valeric acid; the (+) enantiomer is very widely distributed in cells and serves as a carrier in a number of enzymatic beta-carboxylation reactions.
Identifier: GO:0015878
Synonyms: vitamin B7 transport; vitamin H transport
Parent terms: is a monocarboxylic acid transport; is a vitamin transport; is a nitrogen compound transport; is a sulfur compound transport
Child terms with annotated genes: biotin import across plasma membrane (2)
